congenital hypomyelinating neuropathy 3
Homo sapiens, Alliance of Genome Resources disease annotations

A congenital hypomyelinating neuropathy characterized by polyhydramnios, severe hypotonia, profoundly impaired psychomotor development, severely decreased nerve conduction properties, hypomyelination, and cerebral and cerebellar atrophy that has material basis in homozygous or compound heterozygous mutation in the CNTNAP1 gene on chromosome 17q21. Contractures may also manifest.

Identifier: DOID:0070680
Synonyms: CHN3
Parent terms: is a autosomal recessive disease; is a congenital hypomyelinating neuropathy
Evidence codes: IAGP association of genotype and phenotype

Associated genes (1):
- CNTNAP1 (contactin associated protein 1): implicated, IAGP
